Organism: Homo sapiens
Source: Probes & Drugs

Targets (8):
- CHRNA10 (cholinergic receptor nicotinic alpha 10 subunit): antagonist
- CHRM1 (cholinergic receptor muscarinic 1): biochemical pActivity 5.25; cellular pActivity 5.28
- TSHR (thyroid stimulating hormone receptor): biochemical pActivity 5.1
- CHRM4 (cholinergic receptor muscarinic 4): biochemical pActivity 7.88
- CHRNA9 (cholinergic receptor nicotinic alpha 9 subunit): antagonist
- CHRM5 (cholinergic receptor muscarinic 5): biochemical pActivity 7.88
- CHRM2 (cholinergic receptor muscarinic 2): biochemical pActivity 5.88; cellular pActivity 7.13
- CHRM3 (cholinergic receptor muscarinic 3): biochemical pActivity 4.67; cellular pActivity 6.0

Compound: muscarine
